GO term: cyclin-dependent protein serine/threonine kinase regulator activity
Species: Canis lupus familiaris
Database: Gene Ontology annotations
Description: Modulates the activity of a cyclin-dependent protein serine/threonine kinase, enzymes of the protein kinase family that are regulated through association with cyclins and other proteins.
Identifier: GO:0016538
Parent terms: is a cyclin-dependent protein kinase regulator activity
Child terms with annotated genes: cyclin-dependent protein serine/threonine kinase inhibitor activity (9); cyclin-dependent protein serine/threonine kinase activator activity (9)
Aspect: molecular function
Evidence codes: IBA biological aspect of ancestor; IEA electronic annotation

Genes annotated directly (1):
- CCNE1 (cyclin E1): enables, IBA; IEA

Genes annotated directly: enables, IEA (11):
A0A8I3NKA2, A0A8I3RX24, CCNC, CCNK, CCNT1, CCNT2, CCNY, CKS1B, CKS2, CNPPD1, SAP30BP

Genes annotated directly: enables, IBA (14):
- A0A8I3NZG6
- CCNA1 (cyclin A1)
- CCNB3 (cyclin B3)
- CCND1 (cyclin D1)
- CCND3 (cyclin D3)
- CCNE2 (cyclin E2)
- CCNF (cyclin F)
- CCNG1 (cyclin G1)
- CCNG2 (cyclin G2)
- CCNJ (cyclin J)
- CCNO (cyclin O)
- CCNP (cyclin P)
- LOC102156800 (cyclin-I2)
- LOC119867150 (cyclin-J-like protein)

Genes annotated directly: enables, IEA; IBA (11):
CCNL2, CCNA2, CCNH, CCNB1, CCNQ, A0A8I3PB01, CCNB2, CCNL1, A0A8I3NMS6, A0A8I3MVX6, LOC487020

Further genes annotated to more specific terms (12):
CASP3 CCNYL1 CDK5R1 CDKN1A CDKN1B CDKN1C CDKN2B CDKN2C CDKN2D HEXIM2 INCA1 MNAT1
